Nem1-Spo7 phosphatase complex
Gallus gallus, Gene Ontology annotations

A protein serine/threonine phosphatase complex that is involved in nuclear envelope organization, and contains proteins known in budding yeast as Nem1p and Spo7p.

Identifier: GO:0071595
Parent terms: is a protein serine/threonine phosphatase complex; is a membrane protein complex; part of nuclear outer membrane-endoplasmic reticulum membrane network
Aspect: cellular component
Evidence codes: IEA electronic annotation

Genes annotated directly (1):
- CNEP1R1 (CTD nuclear envelope phosphatase 1 regulatory subunit 1): part of, IEA
